Organism: Rattus norvegicus
Source: Rat Genome Database disease ontology annotations
Evidence codes: ISO sequence orthology

Genes annotated directly (1):
- Pikfyve (phosphoinositide kinase, FYVE-type zinc finger containing): ISO from CTD; ISO from OMIM; ISO from ClinVar PMID:15902656

Disease: Fleck corneal dystrophy
A stromal dystrophy that is characterized by numerous tiny, dot-like white flecks scattered in all layers of the corneal stroma and that has material basis in heterozygous mutation in the PIKFYVE gene on chromosome 2q34.
Identifier: DOID:0060448
Synonyms: CFD; FCD; Francois-Neetens corneal dystrophy, speckled or flecked; Francois-Neetens speckled corneal dystrophy; PIKFYVE-RELATED CONDITION
Parent terms: is a stromal dystrophy
